# SOX4 (SRY-box transcription factor 4)

Organism: Homo sapiens
Source: ChEA3 tissue library, prostate
Content: genes co-expressed with the factor in samples of this tissue

Co-expressed genes (300):
RPS27P18, RP3-343K2.4, RP11-585K6.2, EXTL2P1, RP11-432M8.19, NDUFB4P10, RP3-393P12.1, OR7D1P, RP11-379P1.4, RPL26P20, MTND6P5, CTC-209L16.1, FIGLA, FABP12, GU182353.1, CTD-2282P23.1, CTC-512J14.1, RP5-925F19.1, AC087499.4, RP11-1281K21.9, VENTXP7, RP11-72M10.8, RP11-226P1.1, GTSF1L, FAM47DP,
RP11-646I19.1, AC016724.6, GK2, WBP1LP4, EDDM3A, RPL30P16, RP11-72B4.2, SPDYE4, AZU1P1, PPP1R2C, RP11-552J9.6, RP11-738O11.12, MTCYBP15, OR5F1, CKS1BP6, RP11-1118M6.2, VIM2P, KLF7P1, MTCO3P30, FTH1P6, TRMT112P7, PGAM1P9, TRIM64FP, RP5-965K10.3, RP11-200A13.1,
OR10R1P, MRPS36P5, MXRA5Y, RPL21P108, IGLV8OR8-1, AC006355.3, OR4K17, RP11-427P5.2, RP11-301A5.2, MTCYBP10, RP1-91N13.1, CTC-369M3.1, PYDC2, OR1L4, OR6X1, VDAC2P4, OR6U2P, RP11-373D7.1, OR10J4, OR1L1, CTB-78O21.1, RPL23AP93, RP11-432M8.7, EXOSC3P2, RP11-9M16.3,
RP11-72I2.1, AC006014.7, OR1L6, ZNF965P, RP11-338L22.3, HSPE1P28, FOXR2, IGHVIII-67-4, DUXAP2, AC087163.3, CH17-39B16.5, NLRP9P1, SNRPGP3, LRIG2, BNIP3P25, TRAV1-1, RP13-210D15.1, RP13-146A14.1, TRPC5, MTATP6P23, OR1M4P, AC007325.1, GSTA10P, OR7E129P, RP11-789L4.1,
RP11-126O22.11, PGLYRP1, TBC1D3P7, CTD-2117L12.3, STRA8, TUBB8P3, SFTPC, SCGB1C2, SCGB2B3P, ADAM24P, RP11-286H14.2, SERPINA13P, GCNT1P1, AC092601.1, OR5M1, BNIP3L, RP4-583P15.14, HIGD1AP16, CYP2F1, RP11-629O1.4, ARRDC3, HNRNPA1P49, AC003958.6, RP11-301G19.2, NEUROG3,
RP11-75A9.3, DPP10, SLC10A2, OR4F5, VGLL4, RP11-463H24.1, CNN2P7, RPS3P1, RP11-138H8.4, NIPA2P5, RPL35AP3, KB-1410C5.1, PAICSP5, RP11-115C21.4, CLPTM1LP1, RP1-315G1.1, RP11-232D9.2, UGT2B29P, GZMB, AC018634.9, RP11-548B3.3, MTND1P8, GOLGA6L3P, DUX4L28, LCE4A,
RP11-505K1.1, SPATA31B1P, STK33P1, MTND6P11, RP11-228G3.1, TRAV8-4, IGKV2D-38, RP1-180M12.1, RP11-335L23.2, NDUFB5P1, SLC25A3P1, C3orf49, MTATP6P18, NRG3, RP11-477E3.2, CICP24, FABP5P1, AC011816.1, OR2H1, CFAP95, RP11-697E23.1, ZNF575, SPATA31A5, AC119403.1, RP11-78F17.3,
MS4A5, NUTM2F, HMGN1P16, MTATP6P14, ASPDH, SPAG11A, RP11-392L5.2, RPS7P2, OR10D4P, TUBB8P2, NOS2P2, RP5-878I13.2, RP11-93K22.1, RPS27P5, RP11-250H24.6, RPL7P29, SNX18P27, RPL30P5, KRT8P27, RP11-57K17.1, RP11-255E6.5, OR5M10, RP11-496I2.8, OR1D4, PABPC1P5,
RP1-172I22.1, CTHRC1P1, SNN, ZKSCAN8P2, CTB-88F18.2, RP11-1277H1.3, RP11-388E23.4, AL590762.10, BNIP3P31, MTCYBP22, RP11-377H23.1, OR9G4, BUD31P2, ZNF72BP, FAM106DP, RP11-359P18.7, OR4A16, UQCRHP4, CHCHD2P4, TAS2R7, LL22NC03-123E1.5, ZNF646P1, RP11-107P7.1, PDCL3P7, CENPUP1,
MOB1AP1, OR2M5, LYPLA1P1, RP11-448N11.3, CDY22P, RPL36P18, ELOCP30, IFNWP15, RP11-11N6.1, OR6D1P, OR10J1, OR5H15, TRAV34, RP11-748L13.7, CTD-2267D19.7, KCTD9P4, RP11-72M10.5, HMGB3P12, RP11-318K12.1, TMSB10P2, RP5-1173P7.1, OR4G2P, RABGAP1, OR9G3P, AC114783.1,
OR5BR1P, RP11-342F21.1, OR5H14, OR2T12, RP11-101E5.7, OR4A1P, CTD-2299I21.1, RP11-572P18.2, OR6C65, CCDC34P1, RP11-313I2.7, CNTNAP3P1, RP11-455J15.1, WI2-2221J1.1, CYB5AP4, TSTD2, AC018712.2, RP11-38O23.3, RP4-560B9.6, DEFB103B, MTCO3P1, AC008694.3, RP11-321E2.7, MTND2P31, RP11-814M22.2,
IGBP1P3, OR5M8, CTD-2521M24.10, MTND1P31, MARK2P17, OR2Z1, FLT1P1, ZSWIM4, RP3-377O6.2, KB-1433G4.1, RP11-122C5.2, DDX18P6, PHKBP1, THAP12P8, RP3-388M5.8, RP11-97F8.1, EIF4EBP2P1, SPATA31F2P, RP5-967N21.2, OR8A2P, MATN4, TAS1R2, RP11-296I10.5, AC010153.3, RP5-901A4.5
